Organism: Homo sapiens
Source: miEAA, GO Annotations indirect mature

microRNAs (102):
- hsa-miR-8057
- hsa-miR-124-3p
- hsa-miR-4295
- hsa-miR-504-3p
- hsa-miR-4649-3p
- hsa-miR-4533
- hsa-miR-665
- hsa-miR-548c-3p
- hsa-miR-6890-3p
- hsa-miR-3652
- hsa-miR-5196-5p
- hsa-miR-7151-3p
- hsa-miR-301b-3p
- hsa-miR-93-5p
- hsa-miR-6758-5p
- hsa-miR-548s
- hsa-miR-370-3p
- hsa-miR-3666
- hsa-miR-331-3p
- hsa-miR-4700-3p
- hsa-miR-6884-5p
- hsa-miR-6849-3p
- hsa-miR-7160-5p
- hsa-miR-6808-5p
- hsa-miR-3155a
- hsa-miR-3135b
- hsa-miR-6893-5p
- hsa-miR-200b-3p
- hsa-miR-4430
- hsa-miR-367-5p
- hsa-miR-130b-3p
- hsa-miR-3155b
- hsa-miR-6764-5p
- hsa-miR-4768-3p
- hsa-miR-1307-3p
- hsa-miR-6501-5p
- hsa-miR-130a-3p
- hsa-miR-485-5p
- hsa-miR-1267
- hsa-miR-6838-3p
- hsa-miR-1915-3p
- hsa-miR-4271
- hsa-miR-155-5p
- hsa-miR-4284
- hsa-miR-4639-3p
- hsa-miR-3650
- hsa-miR-122-5p
- hsa-miR-3926
- hsa-miR-4423-5p
- hsa-miR-6771-3p
- hsa-miR-4781-3p
- hsa-miR-1827
- hsa-miR-7977
- hsa-miR-4772-3p
- hsa-miR-4428
- hsa-miR-4747-5p
- hsa-miR-652-3p
- hsa-miR-3929
- hsa-miR-623
- hsa-miR-301a-3p
- hsa-miR-940
- hsa-miR-19b-3p
- hsa-miR-31-3p
- hsa-miR-484
- hsa-miR-4478
- hsa-miR-6754-3p
- hsa-miR-5690
- hsa-miR-412-3p
- hsa-miR-6893-3p
- hsa-miR-4726-3p
- hsa-miR-4779
- hsa-miR-3664-5p
- hsa-miR-6504-3p
- hsa-miR-6837-3p
- hsa-miR-101-3p
- hsa-miR-136-5p
- hsa-miR-6746-5p
- hsa-miR-744-3p
- hsa-miR-6771-5p
- hsa-miR-6741-3p
- hsa-miR-6780b-5p
- hsa-miR-3190-5p
- hsa-miR-4780
- hsa-miR-4685-3p
- hsa-miR-1272
- hsa-miR-98-5p
- hsa-miR-4722-5p
- hsa-miR-6722-5p
- hsa-miR-27b-3p
- hsa-miR-4638-5p
- hsa-miR-454-3p
- hsa-miR-4287
- hsa-miR-6780b-3p
- hsa-miR-6840-3p
- hsa-miR-6794-3p
- hsa-miR-1304-3p
- hsa-miR-4725-3p
- hsa-miR-320a-3p
- hsa-miR-6783-5p
- hsa-miR-19a-3p
- hsa-miR-4684-5p
- hsa-miR-106a-3p

microRNA set: positive regulation of mitochondrial RNA catabolic process (GO:0000962)
